# adult-onset myofibrillar myopathy 2A

Organism: Xenopus laevis
Source: Alliance of Genome Resources disease annotations
Evidence codes: IEA electronic annotation

A myofibrillar myopathy that has material basis in heterozygous mutation in the alpha-B-crystallin gene on chromosome 11q23.

Associated genes (2):
- cryab.L (crystallin alpha B L homeolog): implicated via orthology, IEA based on CRYAB (Hsa)
- cryab.S (crystallin alpha B S homeolog): implicated via orthology, IEA based on CRYAB (Hsa)

Identifier: DOID:0080093
Synonyms: alpha-B crystallinopathy; cardioskeletal myopathy, desmin-related, with cataract; desmin-related myopathy, associated with mutation in the CRYAB gene; MFM2; myofibrillar myopathy 2; myofibrillar myopathy, alpha-B crystallin-related
Parent terms: is a cardiomyopathy; is a autosomal dominant disease; is a myofibrillar myopathy; is a cataract
